Organism: Homo sapiens
Source: miEAA, miRTarBase mature

microRNAs (51):
hsa-miR-100-3p, hsa-miR-1183, hsa-miR-1208, hsa-miR-1228-3p, hsa-miR-129-1-3p, hsa-miR-129-2-3p, hsa-miR-181b-2-3p, hsa-miR-181b-3p, hsa-miR-2110, hsa-miR-219b-3p, hsa-miR-24-3p, hsa-miR-25-3p, hsa-miR-25-5p, hsa-miR-302f, hsa-miR-3130-3p, hsa-miR-3150a-3p, hsa-miR-3189-3p, hsa-miR-3192-5p, hsa-miR-32-5p, hsa-miR-335-5p, hsa-miR-342-3p, hsa-miR-3622b-5p, hsa-miR-363-3p, hsa-miR-367-3p, hsa-miR-377-5p,
hsa-miR-4271, hsa-miR-4284, hsa-miR-4292, hsa-miR-4420, hsa-miR-450a-2-3p, hsa-miR-455-3p, hsa-miR-4725-3p, hsa-miR-4725-5p, hsa-miR-504-5p, hsa-miR-6086, hsa-miR-6499-3p, hsa-miR-6516-5p, hsa-miR-653-3p, hsa-miR-658, hsa-miR-6760-3p, hsa-miR-6763-5p, hsa-miR-6780b-5p, hsa-miR-6791-5p, hsa-miR-6807-5p, hsa-miR-6810-5p, hsa-miR-6857-5p, hsa-miR-767-5p, hsa-miR-7977, hsa-miR-92a-3p, hsa-miR-92b-3p,
hsa-miR-98-5p

microRNA set: OSMR
